Set: iga immunoglobulin complex
Species: Homo sapiens
Database: Harmonizome dataset COMPARTMENTS Text-mining Protein Localization Evidence Scores
Description: A protein complex composed of two identical immunoglobulin heavy chains of the IgA isotype and two identical immunoglobulin light chains, held together by disulfide bonds, and sometimes complexed with J chain or J chain and secretory component. An IgA immunoglobulin complex may be embedded in the plasma membrane or present in the extracellular space, in mucosal areas or other tissues, or circulating in the blood or lymph. (Gene Ontology, GO_0071745)
Set type: cellular component
Association: protein-cellular component associations from automated text-mining of biomedical literature
Measurement: association by text-mining

Genes (39):
CD79A TRO IGHV1-2 CCL25 CD5 TGFB1 JCHAIN STX1B IL5 C1GALT1C1 IGHV4-39 CD19 CD4 MADCAM1 CCL21 CCL19 A2M MLN SLC3A2 GYPA CD38 CD40LG PNLIP CXCL12 ALB
LTA THY1 EPX CXCR3 B2M IL4 CD27 AICDA RNASE3 PIGA CXCL9 ETS1 BCL6 VCAM1
